# PMC9763427-41598 2022 24790 MOESM4 ESM.xlsx-Down cAMP And Up Antigest-Unnamed 1

Organism: Homo sapiens
Source: Enrichr library Rummagene signatures
Set type: gene sets mined from supplementary tables of open-access papers
Resource: https://rummagene.com/

Labelled up (156):
EPC2 SCAF8 TTC14 BLTP3B MECOM ACVR1 SBF2 SLC3A2 HNRNPL DOCK7 PPP3CC PSME4 HMGCR SLC9A6 PKN2 PPP4R3B ARHGAP35 TBC1D4 SYDE2 TPP2 PM20D2 PARD6B PPP2R3A ITPR2 PBX3
UBE2D1 PLK1 CAPRIN2 SC5D CSNK1G3 ATP2A2 ZFYVE9 MAP4K5 SLC25A13 RAP1A TRPM7 INPP5A CREG1 ASAP1 ECT2 ARL6IP6 DEPTOR ELK4 FRYL DNAJB9 VPS54 MEF2A ZFAND2A RASA1 WASHC4
RASAL2 HACE1 HMGB2 SPECC1L CENPC PPP1R15B DHX15 TNPO1 CPSF6 IRAK1 PHLPP2 EEA1 NR1D2 RESF1 PRKD3 DDX17 CYLD SLC25A16 SMG5 FUBP1 C8orf44-SGK3 EXOC5 SGK3 CEP350 PDS5A
LRCH2 WNK1 INTS6 IQGAP1 SMC5 CCDC102A ZBTB1 AFAP1 ELOVL4 VPS13A RALGAPB STXBP5 ARHGAP1 TFG TRIM9 ZNF827 B3GNT2 TASOR CCSER2 SLC25A12 CCNC ZNF318 STAG1 B4GALT6 FAM135A
ZFC3H1 PPP2R5E ESYT2 SMG1 GAN SP4 NR2C1 PPP2R2A SPATS2 NFYB PRKAB2 ZNF365 GABPA LUZP1 IMPA1 HAUS6 VPS13B SLC4A10 PARP8 MAN1A2 ABHD5 ATP11B KIF13A GCLC RBM11
SLC7A11 TNPO3 BAZ1A MYO9A BZW2 RPS6KC1 BMP2K HOXA1 TMEM123 TACC1 DYRK3 HAUS3 EHBP1 MYCBP2 PTPN11 OTUD4 CEP192 GCLM HERPUD2 ZNF655 ESF1 CAPN2 KTN1 DIAPH2 FBXL3
MAPK9 IDH2 NAMPT TRRAP ARHGEF37 PRKACB

Study: PMC9763427
